Organism: Gallus gallus
Source: miEAA, KEGG mature

microRNAs (1):
- gga-miR-1690-5p

microRNA set: Phenylalanine, tyrosine and tryptophan biosynthesis
